Organism: Saccharomyces cerevisiae S288C
Source: Alliance of Genome Resources disease annotations
Evidence codes: IEA electronic annotation

Associated genes (1):
- CCH1 (calcium channel protein CCH1): implicated via orthology, IEA based on SCN8A (Hsa)

Disease: developmental and epileptic encephalopathy 13
A developmental and epileptic encephalopathy characterized by onset of intractable seizures in the first year of life with impaired development or developmental regression after seizure onset that has material basis in heterozygous mutation in the SCN8A gene on chromosome 12q13.
Identifier: DOID:0080445
Synonyms: DEE13; early infantile epileptic encephalopathy 13; EIEE13
Parent terms: is a early infantile epileptic encephalopathy; is a autosomal dominant disease; is a developmental and epileptic encephalopathy
